positive regulation of mitotic cell cycle, embryonic
Macaca mulatta, Gene Ontology annotations

Any process that activates or increases the frequency, rate or extent of progression through the embryonic mitotic cell cycle.

Identifier: GO:0045977
Synonyms: positive regulation of embryonic mitotic cell cycle; positive regulation of embryonic mitotic cell cycle progression; positive regulation of progression through embryonic mitotic cell cycle; up regulation of mitotic cell cycle, embryonic; up-regulation of mitotic cell cycle, embryonic; upregulation of mitotic cell cycle, embryonic
Parent terms: is a regulation of mitotic cell cycle, embryonic; is a positive regulation of mitotic cell cycle
Regulates: positively regulates mitotic cell cycle, embryonic
Aspect: biological process
Evidence codes: IEA electronic annotation

Genes annotated directly (1):
- HES1 (hes family bHLH transcription factor 1): involved in, IEA
